# dystrophin-associated glycoprotein complex

Organism: Caenorhabditis elegans
Source: Gene Ontology annotations
Aspect: cellular component
Evidence codes: IBA biological aspect of ancestor; IDA direct assay; IEA electronic annotation; IGI genetic interaction; IMP mutant phenotype; IPI physical interaction

A multiprotein complex that forms a strong mechanical link between the cytoskeleton and extracellular matrix; typical of, but not confined to, muscle cells. The complex is composed of transmembrane, cytoplasmic, and extracellular proteins, including dystrophin, sarcoglycans, dystroglycan, dystrobrevins, syntrophins, sarcospan, caveolin-3, and NO synthase.

Genes annotated directly (7):
- dgn-2 (Peptidase S72 domain-containing protein): part of, IEA
- dgn-3 (Peptidase S72 domain-containing protein): part of, IEA
- dyb-1 (Dystrobrevin-1): part of, IDA PMID:10561496; IEA
- dyc-1 (Dystrophin-like protein 1): part of, IGI with dys-1 PMID:10996789
- dys-1 (Dystrophin;Dystrophin-1): part of, IDA PMID:10561496; IBA; IEA
- stn-1 (Syntrophin-1): part of, IMP PMID:12234669; IPI with dyb-1 PMID:14499607; IBA
- stn-2 (PDZ domain-containing protein): part of, IBA

Further genes annotated to more specific terms (4):
- sgcb-1 (Beta-sarcoglycan)
- sgca-1 (CADG domain-containing protein;Dystroglycan-type cadherin-like domain-containing protein)
- sgn-1 (Sarcoglycan complex subunit protein)
- dgn-1 (Dystroglycan 1)

Identifier: GO:0016010
Synonyms: DGC; dystrophin glycoprotein complex
Parent terms: is a glycoprotein complex; is a plasma membrane protein complex
Child terms with annotated genes: dystroglycan complex (5); dystrobrevin complex (2)
